maple syrup urine disease type IA
Homo sapiens, Rat Genome Database disease ontology annotations

A maple syrup urine disease characterized by mental and physical retardation, feeding problems, and a maple syrup odor to the urine that has material basis in homozygous or compound heterozygous mutation in the BCKDHA gene, which encodes the E1-alpha subunit of the branched-chain alpha-keto acid dehydrogenase complex (BCKDC), on chromosome 19q13.

Identifier: DOID:0061203
Synonyms: BCKDHA-RELATED DISORDER; Maple Syrup Urine Disease, Intermediate, Type IA; Maple Syrup Urine Disease, Type 1A; MSUD1A
Parent terms: is a autosomal recessive disease; is a maple syrup urine disease
Evidence codes: IAGP association of genotype and phenotype

Genes annotated directly (4):
- BCKDHB (branched chain keto acid dehydrogenase E1 subunit beta): IAGP from ClinVar; IAGP from ClinVar PMID:11448970; IAGP from ClinVar PMID:22350544; 3 more
- DBT (dihydrolipoamide branched chain transacylase E2): IAGP from ClinVar; IAGP from ClinVar PMID:1547285; IAGP from ClinVar PMID:16579849; 4 more
- BCKDK (branched chain keto acid dehydrogenase kinase): IAGP from ClinVar PMID:25741868
- BCKDHA (branched chain keto acid dehydrogenase E1 subunit alpha): IAGP from ClinVar; IAGP from OMIM; IAGP from ClinVar PMID:10694918; 20 more
